glutaric acidemia I
Rattus norvegicus, Rat Genome Database disease ontology annotations

An organic acidemia characterized by impaired lysine, hydroxylysine, and tryptophan metabolism, increased urinary excretion of glutaric acid, and accumulation of 3-hydroxyglutaric and glutaric acid, resulting in striatal injury and a severe dystonic dyskinetic movement disorder that has material basis in homozygous or compound heterozygous mutation in the GCDH gene on chromosome 19p13.

Identifier: DOID:0111254
Synonyms: GA1; GA I; glutaric academia type 1; glutaric acidemia 1; glutaric acidemia type 1; Glutaric Acidemia Type I
Parent terms: is a autosomal recessive disease; is a organic acidemia; is a Metabolic Brain Diseases; is a Glutaric Aciduria
Evidence codes: ISO sequence orthology; ISS sequence or structural similarity

Genes annotated directly (2):
- Gcdh (glutaryl-CoA dehydrogenase): ISO from OMIM; ISO from ClinVar PMID:10066389; ISO from CTD PMID:10759157; 2 more
- Acadvl (acyl-CoA dehydrogenase, very long chain): ISO PMID:15840571
